Organism: Drosophila melanogaster
Source: Gene Ontology annotations
Aspect: biological process
Evidence codes: IDA direct assay; IMP mutant phenotype

Genes annotated directly (1):
- Rheb (Ras homolog enriched in brain): involved in, IMP PMID:16627617; IDA PMID:22493059

GO term: negative regulation of TORC2 signaling
Any process that stops, prevents or reduces the frequency, rate or extent of TORC2 signaling.
Identifier: GO:1903940
Synonyms: down regulation of TORC2 signal transduction; down regulation of TORC2 signaling; down-regulation of TORC2 signal transduction; down-regulation of TORC2 signaling; downregulation of TORC2 signal transduction; downregulation of TORC2 signaling
Parent terms: is a negative regulation of TOR signaling; is a regulation of TORC2 signaling
Regulates: negatively regulates TORC2 signaling
